Organism: Homo sapiens
Source: GenCC gene-disease validity submissions

Genes (1):
- KCNJ16 (potassium inwardly rectifying channel subfamily J member 16): moderate (autosomal recessive, Ambry Genetics); strong (autosomal recessive, Labcorp Genetics (formerly Invitae)) PMID:26663529 PMID:37466410

Disease: hypokalemic tubulopathy and deafness
Identifier: MONDO:0859167
